UDP-N-acetylgalactosamine transmembrane transport
Rattus norvegicus, Gene Ontology annotations

The directed movement of UDP-N-acetylgalactosamine into, out of or within a cell, or between cells, by means of some agent such as a transporter or pore. UDP-N-acetylgalactosamine is a substance composed of N-acetylgalactosamine, a common structural unit of oligosaccharides, in glycosidic linkage with uridine diphosphate.

Identifier: GO:0015789
Parent terms: is a pyrimidine nucleotide-sugar transmembrane transport
Aspect: biological process
Evidence codes: IEA electronic annotation

Genes annotated directly (2):
- Slc35d1 (solute carrier family 35 member D1): involved in, IEA
- Slc35d2 (solute carrier family 35 member D2): involved in, IEA
